CHMP2A
Homo sapiens, miEAA, miRTarBase mature

microRNAs (6):
hsa-let-7b-5p, hsa-miR-1-3p, hsa-miR-186-5p, hsa-miR-339-5p, hsa-miR-500a-3p, hsa-miR-615-3p
